Transcription factor: ZNF541 (zinc finger protein 541)
Species: Homo sapiens
Database: ChEA3 tissue library, colon
Content: genes co-expressed with the factor in samples of this tissue

Co-expressed genes (300):
ART4, KLHL4, TAL1, PIEZO2, DIPK2B, TM4SF18, TBX1, FGD5, FLT4, MYCT1, EFEMP1, ERG, CDH5, RHOJ, SHE, ROBO4, ZNF521, KCNIP1, TIE1, NRG3, TIPE3, PLA2G4C, P4HA3, GNG11, TCF4,
SLC30A3, CYP2AC1P, MOV10L1, COL4A2, AFAP1L1, ECSCR, PECAM1, CASP12, TSPAN18, TCF7L1, RPL13AP5, PLSCR4, GPRC5B, KDR, OTOF, GIPC3, FBXL7, TIPE1, MYLK2, CDH13, NID1, COL4A1, PLXND1, PDGFB, BMP6,
SEMA3G, TDRD10, PDE2A, ZDHHC14, TMEM235, PEAR1, RPS6KA2, RELN, THSD1, NTAN1, LDB2, HSPG2, MRGPRX4, TGFBR2, LRRC32, LAMA4, ANGPT2, RHAG, EXOC6, EXOC3L1, FLRT2, LEPR, PODXL, CAVIN2, ABCA4,
PDPN, HCRTR1, ENTREP1, GRAP, PPM1F, BMX, ANKRD1, SHROOM4, PARVB, HNRNPUP1, LAMP3, QRFPR, S1PR1, ANKRD55, RP11-382A20.3, GIMAP8, NTN4, FOXC2, PRCP, CYB5R3, LRRC70, PCDH12, NRP2, ESM1, THBS1,
RP11-693N9.2, TEK, ARHGEF15, CCDC149, ITGB3, TLL1, MMRN1, CSGALNACT1, HMGN2P15, BEND3P2, ST6GALNAC3, DOCK6, CALCRL, GLRB, KCTD12, TSPAN14, PROX1, HEY1, GJA1, OPN1LW, FTH1P15, GRAPL, HECW2, ADGRL4, A4GALT,
ENG, TFPI, IL6ST, MRPL50P2, TCP11, ELAPOR2, ALDH1A1, SCN1B, AC073621.2, RASIP1, SELENON, CNTNAP1, BCL6B, PSG8, GARRE1, HYAL2, RASGRF2, HHIP, ARHGEF28, FLI1, ARMCX2, MID2, ADGRF5, RASGRP3, HOXD9,
MPDZ, CRIM1, VIM, CARD6, ARAP3, MAST4, TMOD2, RP11-101E5.7, SIRPA, SPHK1, DOCK9, CYP26C1, SEC14L1, RP11-1012A1.7, EDN1, SDC3, TENM1, EPAS1, FREM3, AC112198.1, RIMKLB, USHBP1, SNCA, NRN1, CD34,
NALCN, NHSL2, FAM47C, SOX18, CDK2AP2P2, RP11-51F16.8, KIF17, VWFP1, FAR2P2, FZD4, RP11-748H22.1, SYNPO, NDRG4, PPP1R16B, PCDHGB7, PREX2, EMCN, TEAD2, MYH10, ALPK3, PIP5K1C, PXDN, CNN3, LAMB2, ECE1,
SULT1C4, STARD8, SORBS2, GALNT18, OR1L8, ABLIM3, OPN1MW, DYSF, AC255361.1, HERC2P3, RGS3, VWF, RP11-599J14.2, BCAT1, GNAI2, ITGA5, SOX7, ANKRD33, ARHGAP31, SPTA1, TRPV4, PAPLN, MCTP1, GAGE12H, DCHS1,
PXDC1, FRMD4A, EGFL7, TMEM255B, BAGE2, EFNA5, SLC38A7, PCDHGA9, SOX17, SRGAP2C, SMCO3, GBGT1, DIPK1B, EHD2, RFPL4AL1, TNFSF18, CLEC4M, CCDC188, HOMER3, FAM124B, RP11-82H13.2, KANK3, LRRC8C, FMNL3, WWTR1,
ADGRF5P2, PCDHGA4, DNAJC5G, KLHL3, ADCY4, GRB10, LAYN, PAGE1, RP11-435F17.3, SHC1, HERC2P2, AC004837.3, TXNDC5, MRC1, MARK4, SSX1, CH17-296N19.1, CD99L2, NLGN4Y, TMEM109, ZC3H7B, HTR1B, SEPTIN5, CLEC14A, TLR4,
VWCE, ABI3BP, FBLN7, TNFAIP1, AWAT2, PKHD1L1, UAP1L1, INKA1, SRPX, DNAJB4, C1GALT1P2, PALMD, PTGER4P2, NINL, MAGEC1, SLC2A12, APLP2, COX6A1P2, CALHM4, ZNF532, COLEC12, SASH1, ISY1-RAB43, RP11-798K23.5, ABCB10P4
